Gly-Ser-Thr iModulon
Sulfolobus acidocaldarius DSM 639, iModulonDB, dataset modulome

Category: Amino Acid & Nucleotide Biosynthesis
Method: independent component analysis of an RNA expression compendium
Expression variance explained: 0.34%

Member genes:
- Saci_1048 (SACI_RS05005): DUF504 domain-containing protein [Function unknown]
- Saci_1368 (SACI_RS06545): 3-phosphoglycerate dehydrogenase [Energy production and conversion]
- sgaA (SACI_RS06550): serine-glyoxylate aminotransferase [Amino acid transport and metabolism]
- Saci_1753 (SACI_RS08380): hypothetical protein
- SACI_RS08980: hypothetical protein
- SACI_RS11720: alkaline phosphatase family protein [Inorganic ion transport and metabolism]
- Saci_1998 (SACI_RS09655): hypothetical protein
- Saci_1999 (SACI_RS09660): hypothetical protein
- btuD_10 (SACI_RS09665): ABC transporter ATP-binding protein [Defense mechanisms]
- Saci_2001 (SACI_RS09670): hypothetical protein
- cas4 (SACI_RS09730): CRISPR-associated protein Cas4 [Replication, recombination and repair]
- Saci_2054 (SACI_RS09930): hypothetical protein
- Saci_2138 (SACI_RS10340): DMT family transporter [Carbohydrate transport and metabolism]
- Saci_2166 (SACI_RS10475): Uroporphyrin-III methyltransferase, DUF488 family protein [Function unknown]
